microRNA set: NONHSAG000471
Species: Homo sapiens
Database: miEAA, NPInter mature

microRNAs (8):
- hsa-miR-1271-3p
- hsa-miR-34a-3p
- hsa-miR-449b-3p
- hsa-miR-449a
- hsa-miR-34c-5p
- hsa-miR-182-3p
- hsa-miR-96-5p
- hsa-miR-149-3p
